GSTA4
Homo sapiens, Harmonizome dataset MSigDB Cancer Gene Co-expression Modules

glutathione S-transferase alpha 4. Cytosolic and membrane-bound forms of glutathione S-transferase are encoded by two distinct supergene families. These enzymes are involved in cellular defense against toxic, carcinogenic, and pharmacologically active electrophilic compounds. At present, eight distinct classes of the soluble cytoplasmic mammalian glutathione S-transferases have been identified: alpha, kappa, mu, omega, pi, sigma, theta and zeta. This gene encodes a glutathione S-tranferase belonging to the alpha class. The alpha class genes, which are located in a cluster on chromosome 6, are highly related and encode enzymes with glutathione peroxidase activity that function in the detoxification of lipid peroxidation products. Reactive electrophiles produced by oxidative metabolism have been linked to a number of degenerative diseases including Parkinson's disease, Alzheimer's disease, cataract formation, and atherosclerosis. [provided by RefSeq, Jul 2008] (NCBI Entrez Gene Database, 2941)

Link: http://www.broadinstitute.org/gsea/msigdb/cards/GCM_GSTA4
Set type: co-expressed gene
Association: gene-gene associations by co-expression of genes across collections of microarray samples
Measurement: gene expression by microarray or RNA-seq

Genes (67):
- ASTN2 (astrotactin 2)
- PHC1 (polyhomeotic homolog 1)
- MAP6 (microtubule associated protein 6)
- UBE2E3 (ubiquitin conjugating enzyme E2 E3)
- TNPO2 (transportin 2)
- GSTA4 (glutathione S-transferase alpha 4)
- NFIB (nuclear factor I B)
- FOXO3 (forkhead box O3)
- WSB2 (WD repeat and SOCS box containing 2)
- ZFAND5 (zinc finger AN1-type containing 5)
- ZBTB5 (zinc finger and BTB domain containing 5)
- RBM4B (RNA binding motif protein 4B)
- DLG5 (discs large MAGUK scaffold protein 5)
- SLC35E2A (solute carrier family 35 member E2A (pseudogene))
- ARB2A (ARB2 cotranscriptional regulator A)
- PGRMC2 (progesterone receptor membrane component 2)
- CALM1 (calmodulin 1)
- TMEM237 (transmembrane protein 237)
- PRRC2B (proline rich coiled-coil 2B)
- HGS (hepatocyte growth factor-regulated tyrosine kinase substrate)
- ZFTA (zinc finger translocation associated)
- ATAT1 (alpha tubulin acetyltransferase 1)
- RERE (arginine-glutamic acid dipeptide repeats)
- MTMR3 (myotubularin related protein 3)
- TSPYL4 (TSPY like 4)
- BRPF3 (bromodomain and PHD finger containing 3)
- MSI1 (musashi RNA binding protein 1)
- KIDINS220 (kinase D interacting substrate 220)
- PHF2 (PHD finger protein 2)
- PHF10 (PHD finger protein 10)
- DCTN4 (dynactin subunit 4)
- APPL2 (adaptor protein, phosphotyrosine interacting with PH domain and leucine zipper 2)
- NSD2 (nuclear receptor binding SET domain protein 2)
- SLC8A2 (solute carrier family 8 member A2)
- PPIG (peptidylprolyl isomerase G)
- POGZ (pogo transposable element derived with ZNF domain)
- PLPPR4 (phospholipid phosphatase related 4)
- RBM8A (RNA binding motif protein 8A)
- CDIPT (CDP-diacylglycerol--inositol 3-phosphatidyltransferase)
- NISCH (nischarin)
- NCAM1 (neural cell adhesion molecule 1)
- BMPR2 (bone morphogenetic protein receptor type 2)
- MED13 (mediator complex subunit 13)
- DCAF7 (DDB1 and CUL4 associated factor 7)
- CSRNP2 (cysteine and serine rich nuclear protein 2)
- ABHD14A (abhydrolase domain containing 14A)
- BRD2 (bromodomain containing 2)
- KLHL11 (kelch like family member 11)
- USP22 (ubiquitin specific peptidase 22)
- GTF3C4 (general transcription factor IIIC subunit 4)
- NGRN (neugrin, neurite outgrowth associated)
- AFDN (afadin, adherens junction formation factor)
- EXOSC6 (exosome component 6)
- IPO9 (importin 9)
- IQCK (IQ motif containing K)
- ERBB4 (erb-b2 receptor tyrosine kinase 4)
- RBFOX2 (RNA binding fox-1 homolog 2)
- VPS26B (VPS26 retromer complex component B)
- RALGPS1 (Ral GEF with PH domain and SH3 binding motif 1)
- C2CD5 (C2 calcium dependent domain containing 5)
- WBP2 (WW domain binding protein 2)
- APBB3 (amyloid beta precursor protein binding family B member 3)
- PKNOX1 (PBX/knotted 1 homeobox 1)
- AMER2 (APC membrane recruitment protein 2)
- DCX (doublecortin)
- CLEC16A (C-type lectin domain containing 16A)
- ZNF84 (zinc finger protein 84)
